Organism: Homo sapiens
Source: Human Phenotype Ontology gene annotations

Genes with this phenotype in their diseases (9):
- CALR (calreticulin): thrombocythemia 1 (OMIM:187950, 3/3)
- GFI1B (growth factor independent 1B transcriptional repressor): platelet-type bleeding disorder 17 (OMIM:187900, 2/2)
- ITGA2B (integrin subunit alpha 2b): Glanzmann thrombasthenia 1 (OMIM:273800, 1/1); Glanzmann thrombasthenia (ORPHA:849)
- ITGB3 (integrin subunit beta 3): bleeding disorder, platelet-type, 24 (OMIM:619271, 2/2); Glanzmann thrombasthenia (ORPHA:849); Glanzmann thrombasthenia 2 (OMIM:619267, 40/40)
- MYH9 (myosin heavy chain 9): macrothrombocytopenia and granulocyte inclusions with or without nephritis or sensorineural hearing loss (OMIM:155100, 1/1)
- PLAU (plasminogen activator, urokinase): Quebec platelet disorder (OMIM:601709)
- RASGRP2 (RAS guanyl releasing protein 2): platelet-type bleeding disorder 18 (OMIM:615888, 3/3)
- SH2B3 (SH2B adaptor protein 3): thrombocythemia 1 (OMIM:187950, 3/3)
- THPO (thrombopoietin): thrombocythemia 1 (OMIM:187950, 3/3)

Phenotype: Impaired epinephrine-induced platelet aggregation
Abnormal response to epinephrine as manifested by reduced or lacking aggregation of platelets upon addition of epinephrine.
Identifier: HP:0008148
Parent terms: is a Impaired platelet aggregation
